# NQO2-AS1

Organism: Homo sapiens
Source: Enrichr library lncHUB lncRNA Co-Expression
Set type: genes whose expression correlates most with the named gene across public RNA-seq samples
Resource: https://amp.pharm.mssm.edu/lnchub/

Genes (100):
PHPT1 ZNHIT1 SCRN2 TMEM42 CAMK1 PEBP1 MIEF2 DYNC2LI1 GGTLC2 GHDC RBP5 ABHD14A OGG1 TMEM219 IMMP2L SLC25A11 MSRA TRAPPC2L SPAG7 TMEM14C TEX264 MMP24OS PIH1D2 PDF GNPTG
DNAJC28 MRPL40 TMEM139 CLYBL GCSH DNAJC30 CFAP68 UQCC5 COQ9 FHIT BLOC1S1 ORAI3 PGPEP1 COX14 DHRS12 GABARAP GLYAT HINT2 CNPPD1 KGD4 GATD3B FMC1 NQO2 SAMD14 UBXN6
PDZK1IP1 ECI1 ABHD14A-ACY1 NDUFB1 ACY1 SDSL LAMTOR5 BKGD LYRM9 RNASEK EIF4EBP3 GATD3 NDUFA2 PDK2 BDH2 FAHD1 NDUFA5 MCRIP2 FBXL9P RBKS MIOX RNF5 SLC17A1 SAT2 ABHD10
NDUFA7 PEX39 ZMYND12 MTFR1L LIAT1 CYB5D2 UROD B9D1 MSRB2 HCFC1R1 TRAPPC4 C11orf71 NIT2 IFT22 TCTA NDUFAF3 LRMDA TMEM120A ABHD14B NDUFB2 NME5 MED11 TMEM256 NDUFC1 HOGA1
